centriole-centriole cohesion
Danio rerio, Gene Ontology annotations

The cell cycle process in which the two centrioles within a centrosome remain tightly paired.

Identifier: GO:0010457
Parent terms: is a cell cycle process; part of centrosome cycle
Aspect: biological process
Evidence codes: IBA biological aspect of ancestor

Genes annotated directly (1):
- rttn (rotatin): involved in, IBA
